# Cbz-Ile-Leu-Ala-LeuVSMe

Organism: Homo sapiens
Source: Probes & Drugs

Targets (4):
- CTSB (cathepsin B): biochemical pActivity 5.24
- CTSS (cathepsin S): biochemical pActivity 6.16
- PSMB2 (proteasome 20S subunit beta 2): biochemical pActivity 4.41
- PSMB5 (proteasome 20S subunit beta 5): biochemical pActivity 7.16
